# pyridoxal phosphate binding

Organism: Canis lupus familiaris
Source: Gene Ontology annotations
Aspect: molecular function
Evidence codes: IBA biological aspect of ancestor; IEA electronic annotation; ISS sequence or structural similarity

Binding to pyridoxal 5' phosphate, 3-hydroxy-5-(hydroxymethyl)-2-methyl4-pyridine carboxaldehyde 5' phosphate, the biologically active form of vitamin B6.

Genes annotated directly (3):
- PSAT1 (phosphoserine aminotransferase 1): enables, IBA; IEA
- ALB (albumin): enables, ISS
- THNSL2 (threonine synthase like 2): enables, IBA; IEA

Genes annotated directly: enables, IEA (42):
A0A8I3MNV6, A0A8I3S643, AADAT, AGXT, AGXT2, ALAS1, ALAS2, CBS, CSAD, DDC, ETNPPL, GAD1, GAD2, GADL1, GCAT, GLDC, GOT1, GOT2, GPT, GPT2, HDC, KYAT1, KYAT3, KYNU, LOC119868948,
LOC483960, MOCOS, MTARC1, NFS1, OAT, PDXDC1, PHYKPL, PYGB, PYGL, PYGM, SDS, SGPL1, SGSM2, SPTLC1, SPTLC2, SPTLC3, TAT

Genes annotated directly: enables, IEA; IBA (6):
- A0A8I3S6B4
- ABAT (4-aminobutyrate aminotransferase)
- CTH (cystathionine gamma-lyase)
- PLPBP (pyridoxal phosphate binding protein)
- SHMT1 (serine hydroxymethyltransferase 1)
- SHMT2 (serine hydroxymethyltransferase 2)

Identifier: GO:0030170
Parent terms: is a anion binding; is a vitamin B6 binding
